GO term: mitotic spindle pole
Species: Homo sapiens
Database: Gene Ontology annotations
Description: Either of the ends of a mitotic spindle, a spindle that forms as part of mitosis, where spindle microtubules are organized; usually contains a microtubule organizing center and accessory molecules, spindle microtubules and astral microtubules.
Identifier: GO:0097431
Parent terms: is a spindle pole; part of mitotic spindle
Aspect: cellular component
Evidence codes: IBA biological aspect of ancestor; IDA direct assay; IEA electronic annotation; IMP mutant phenotype; ISS sequence or structural similarity

Genes annotated directly (34):
- RMDN2 (regulator of microtubule dynamics 2): is active in, IBA | located in, IDA PMID:18070910
- NUMA1 (nuclear mitotic apparatus protein 1): is active in, IBA | located in, IDA PMID:10811826; IDA PMID:11781568; IDA PMID:11956313; IDA PMID:1541636; 13 more
- STAG2 (STAG2 cohesin complex component): located in, IDA PMID:11590136
- MAD1L1 (mitotic arrest deficient 1 like 1): colocalizes with, IDA PMID:22351768
- BCCIP (BRCA2 and CDKN1A interacting protein): located in, IDA PMID:28394342; IEA
- RAE1 (ribonucleic acid export 1): located in, IMP PMID:17172455
- SPAG5 (sperm associated antigen 5): located in, IDA PMID:27462074
- STAG1 (STAG1 cohesin complex component): located in, IDA PMID:11590136
- MAPRE1 (microtubule associated protein RP/EB family member 1): is active in, IDA PMID:34608293
- MAP10 (microtubule associated protein 10): is active in, IBA | located in, IDA PMID:23264731
- AURKA (aurora kinase A): located in, IDA PMID:25657325
- YPEL5 (yippee like 5): located in, ISS
- FAM161A (FAM161 centrosomal protein A): located in, IDA PMID:22791751
- RMDN1 (regulator of microtubule dynamics 1): is active in, IBA | located in, IDA PMID:18070910; IEA
- KIF20B (kinesin family member 20B): located in, IDA PMID:11470801
- SMC3 (structural maintenance of chromosomes 3): located in, IDA PMID:11590136
- GPSM2 (G protein signaling modulator 2): colocalizes with, IDA PMID:21816348 | located in, IDA PMID:11781568
- KATNA1 (katanin catalytic subunit A1): located in, IDA PMID:26929214
- EML1 (EMAP like 1): colocalizes with, ISS; IEA
- KAT5 (lysine acetyltransferase 5): located in, IDA PMID:34608293
- GIT1 (GIT ArfGAP 1): located in, IDA PMID:27012601
- RMDN3 (regulator of microtubule dynamics 3): is active in, IBA | located in, IDA PMID:18070910
- SMC1A (structural maintenance of chromosomes 1A): located in, IDA PMID:11590136
- TNKS (tankyrase): located in, IDA PMID:16076287
- MAPKBP1 (mitogen-activated protein kinase binding protein 1): located in, IDA PMID:28089251
- ARHGEF7 (Rho guanine nucleotide exchange factor 7): located in, IDA PMID:27012601
- KATNBL1 (katanin regulatory subunit B1 like 1): located in, IDA PMID:26929214
- HSF1 (heat shock transcription factor 1): located in, IDA PMID:18794143
- CDK5RAP2 (CDK5 regulatory subunit associated protein 2): is active in, IBA | located in, IEA
- SACK1D (scaffolding CK1 anchoring protein D): is active in, IBA | located in, IDA PMID:15561729; IDA PMID:18485706
- IK (IK cytokine): colocalizes with, IDA PMID:22351768
- OR2A4 (olfactory receptor family 2 subfamily A member 4): located in, IDA PMID:22888021
- NIN (ninein): is active in, IBA
- ASPM (assembly factor for spindle microtubules): located in, IDA PMID:15972725; IDA PMID:21044324; IEA

Genes annotated directly: located in, IEA (5):
AURKB CNTRL NSMCE1 PLK1 SMC6
